FAM83D (Homo sapiens): relations recorded in curated interaction databases

FAM83D interacts with ACE2 (BioGRID) [PMID 37499664]; AR (BioGRID) [PMID 32814769]; ARIH1 (BioGRID) [PMID 27565346]; ATG7 (BioGRID) [PMID 33961781]; AVIL (BioGRID) [PMID 33961781]; BACH1 (IntAct/BioGRID) [PMID 26496610, 28514442, 33961781]; BBS7 (IntAct/BioGRID) [PMID 28514442, 33961781]; BCAR1 (BioGRID) [PMID 33001583]; BUB1 (BioGRID) [PMID 36736316]; C6orf141 (BioGRID) [PMID 33961781]; CCDC40 (IntAct/BioGRID) [PMID 28514442, 33961781]; CDC16 (BioGRID) [PMID 33961781]; CEP170 (IntAct/BioGRID) [PMID 26638075]; CFAP184 (BioGRID) [PMID 33961781]; CFTR (IntAct) [PMID 29924966]; CRYAA (BioGRID) [PMID 33961781]; CRYAB (BioGRID) [PMID 26186194]; CSNK1A1 (IntAct/BioGRID) [PMID 23455922, 27684187, 28514442, 29789297, 32668203, 33961781 and 2 more]; CSNK1A1L (IntAct/BioGRID) [PMID 29789297, 33961781, 36736316]; CSNK1D (IntAct/BioGRID) [PMID 28514442, 32707033, 33961781, 36736316]; CSNK1E (IntAct/BioGRID) [PMID 21900206, 23455922, 36736316]; CUL3 (BioGRID) [PMID 35563538]; DCTN1 (IntAct/BioGRID) [PMID 26638075]; DNAI2 (BioGRID) [PMID 33961781]; DRC3 (BioGRID) [PMID 33961781].
FAM83D interacts with DUSP16 (BioGRID) [PMID 33961781]; DYNC1I1 (IntAct/BioGRID) [PMID 21900206, 28514442, 33961781]; DYNLL1 (IntAct/BioGRID) [PMID 20360068, 26496610, 29789297, 33961781, 35271311]; DYNLL2 (BioGRID) [PMID 33961781, 35271311]; EGLN3 (BioGRID) [PMID 26972000]; ESR1 (IntAct/BioGRID) [PMID 31527615]; FBXW7 (BioGRID) [PMID 24344117]; FTL (BioGRID) [PMID 33961781]; GADD45A (IntAct/BioGRID) [PMID 21900206]; GMNN (IntAct/BioGRID) [PMID 28514442, 33961781]; GSK3B (IntAct/BioGRID) [PMID 21900206]; HDAC6 (BioGRID) [PMID 33961781]; HMMR (IntAct/BioGRID) [PMID 28514442, 29789297, 33961781]; IFT70B (BioGRID) [PMID 33961781]; KCMF1 (BioGRID) [PMID 29511261]; KCNE3 (BioGRID) [PMID 33961781]; KIF14 (BioGRID) [PMID 31586073]; KIF20A (BioGRID) [PMID 31586073]; KLHL34 (BioGRID) [PMID 33961781]; KRAS (IntAct/BioGRID) [PMID 26496610]; KRT81 (BioGRID) [PMID 33961781]; KRT83 (BioGRID) [PMID 33961781]; MAP2K2 (BioGRID) [PMID 33961781]; MAP4 (BioGRID) [PMID 35271311]; MAPK1 (BioGRID) [PMID 33961781].
FAM83D interacts with MAPK3 (IntAct/BioGRID) [PMID 31980649, 32707033]; MKI67 (IntAct/BioGRID) [PMID 26949251]; NCAPH2 (BioGRID) [PMID 33961781]; NHLRC2 (BioGRID) [PMID 31594818]; NMD3 (IntAct/BioGRID) [PMID 28514442, 33961781]; NPAS1 (IntAct/BioGRID) [PMID 28514442, 33961781]; NRSN1 (BioGRID) [PMID 33961781]; PIPSL (BioGRID) [PMID 33961781]; POLR1E (BioGRID) [PMID 35271311]; POTEB3 (IntAct/BioGRID) [PMID 28514442]; PRELID2 (BioGRID) [PMID 33961781]; PRKN (BioGRID) [PMID 35256949]; PRMT1 (IntAct/BioGRID) [PMID 23455924]; PRPS2 (BioGRID) [PMID 33961781]; PSMC3 (IntAct/BioGRID) [PMID 26186194, 28514442, 33961781]; PTBP3 (IntAct) [PMID 22575643]; RFXANK (BioGRID) [PMID 33961781]; RNF31 (BioGRID) [PMID 27545878]; S100P (BioGRID) [PMID 33961781]; SEC16A (IntAct/BioGRID) [PMID 26496610]; SLX1A (BioGRID) [PMID 33961781]; SLX1B (BioGRID) [PMID 33961781]; SOHLH1 (BioGRID) [PMID 33961781]; STAU1 (BioGRID) [PMID 36232890]; SUV39H1 (BioGRID) [PMID 36129980].
FAM83D interacts with TBC1D2 (BioGRID) [PMID 33961781]; TP53 (BioGRID) [PMID 32807901]; TRAK2 (IntAct/BioGRID) [PMID 26186194, 28514442, 33961781]; TRIM67 (BioGRID) [PMID 36215168]; TUBA1A (IntAct) [PMID 27291054]; TUBB (BioGRID) [PMID 33961781]; TUBB3 (IntAct) [PMID 27291054]; TUBB4B (BioGRID) [PMID 35271311]; ZAR1L (BioGRID) [PMID 33961781].